# 17-Hydroxyprogesterone

Organism: Homo sapiens
Source: Harmonizome dataset HMDB Metabolites of Enzymes
Set type: metabolite
Association: protein-metabolite associations by manual literature curation
Measurement: association by literature curation

Genes (7):
- CYP11B1 (cytochrome P450 family 11 subfamily B member 1)
- CYP17A1 (cytochrome P450 family 17 subfamily A member 1)
- HSD3B1 (hydroxy-delta-5-steroid dehydrogenase, 3 beta- and steroid delta-isomerase 1)
- CYP11B2 (cytochrome P450 family 11 subfamily B member 2)
- HSD3B2 (hydroxy-delta-5-steroid dehydrogenase, 3 beta- and steroid delta-isomerase 2)
- AKR1C1 (aldo-keto reductase family 1 member C1)
- CYP21A2 (cytochrome P450 family 21 subfamily A member 2)

Link: http://www.hmdb.ca/metabolites/HMDB00374
